Set: GOBP_POSITIVE_REGULATION_OF_SYNAPTIC_TRANSMISSION
Species: Homo sapiens
Database: MSigDB 2026.2.Hs, GO biological process
Description: positive regulation of synaptic transmission
Exact source: GO:0050806

Members (151):
ABL1, ADAM22, ADAM23, ADCY1, ADCY8, ADORA1, ADORA2A, ADRA1A, AGER, AKAP5, APOE, APP, ARC, ARRB2, BAIAP3, BGLAP, C22orf39, CACNA1B, CACNG2, CACNG3, CACNG4, CACNG5, CACNG7, CACNG8, CALM1,
CALM2, CALM3, CAMK2A, CAMK2B, CAMK2D, CAMK2G, CCL2, CCR2, CHRD, CHRNA7, CREB1, CRHR1, CRHR2, CYP46A1, DLG4, DRD1, DRD2, DTNBP1, EIF2AK4, EPHA4, EPHB2, FAM107A, FLOT1, FMR1, FXR1,
GPER1, GPR158, GRIA1, GRIA3, GRIK2, GRIN1, GRIN2A, GRIN2B, GRIN2C, GRIN2D, GSK3B, HAP1, IGSF11, INS, IQSEC2, KCTD13, KIF5B, KMO, LGI1, LGMN, LILRB2, MICU3, MIR30B, MIR320A, MIR320B1,
MIR320B2, MIR320C1, MIR320C2, MIR320D1, MIR320D2, MIR320E, MIR324, MIR337, MIR342, MIR421, MIR433, MIR541, MIR545, MIR95, MME, MPP2, NALCN, NFATC4, NLGN1, NLGN2, NLGN3, NMU, NOG, NPS, NPTN,
NRGN, NRXN1, NSG1, NTRK1, NTRK2, OXT, PDE9A, PLK2, PPP3CA, PRKAR1B, PRKCG, PRKCZ, PRNP, PTK2B, PTN, RAB3GAP1, RAPSN, RELN, RETN, RGS14, S100B, SHANK2, SHANK3, SHISA7, SLC18A3,
SLC24A1, SLC24A2, SLC4A8, SLC7A10, SLC8A2, SLC8A3, SORCS3, SQSTM1, STAU1, STX1A, STX1B, STX4, STXBP1, SYT1, SYT12, TAC1, TACR1, TACR2, TNF, TSHZ3, TYROBP, VAMP2, YTHDF1, ZDHHC12, ZDHHC2,
ZDHHC3
